# benign hypertensive renal disease

Organism: Rattus norvegicus
Source: Alliance of Genome Resources disease annotations
Evidence codes: IEA electronic annotation

Associated genes (1):
- Map3k7 (mitogen activated protein kinase kinase kinase 7): marker via orthology, IEA based on MAP3K7 (Hsa)

Identifier: DOID:11520
Synonyms: hypertensive renal disease, benign, without mention of renal failure
Parent terms: is a renal hypertension
